NCI-H1650
Homo sapiens, Harmonizome dataset Klijn et al., Nat. Biotechnol., 2015 Cell Line Gene Mutation Profiles

Set type: cell line
Association: gene-cell line associations by mutation of gene in cell line
Measurement: single nucleotide polymorphism by microarray

Genes (42):
ANLN, JAG2, CENPB, DSN1, SPINK5, EML3, TACC1, C1R, ARMCX5, FYCO1, DIDO1, TCTN3, ERICH5, PKP3, SMARCA4, RAPH1, MMP24, ALPI, HSPG2, SLC25A46, INTS10, BOP1, ALPG, PIK3C2A, TTC7B,
SSC5D, KIAA1549, ATF7IP2, PCNT, EXOC6, CYP2R1, ZNF543, SAMD9L, ARSJ, KMT2B, ZNF343, SBDS, DENND4A, MUC16, PRRC2B, KHDRBS3, GAS2L1
